Gene set: Carotid body tumor
Species: Homo sapiens
Database: Enrichr library Rare Diseases AutoRIF Gene Lists
Set type: genes associated with a disease
Resource: https://amp.pharm.mssm.edu/geneshot/

Genes (190):
PI3 CCL2 TP53BP2 RET FGF2 CFD NQO1 CBS SMS SLN KMT2D ACR GRPR BAD INS BOLL STRAP SLC67A1 HBA1 PCNA CD44 IL17C C7 TIMM8B SETD2
CTBS TJP1 WASL C5 VBP1 ARNT PGLS CD80 AQP1 REN IL18 SLC18A2 TIMM8A TG SDHC SYP BRCA1 BAP1 PTX3 MIA EMB C6 MTOR CD58 CDKN2A
TP53BP1 ERBB2 C2 CD69 GAN POR NES SFRP5 PTH CLTB SLC2A4 CGA CRP SNAP25 NODAL ACE SRI CHGA IL6 MC4R EGF INHA EGFR BID SDHD
CXCL10 CXCL12 HIF1A TTPA FOS HCCS ABR GFAP SOST FGFR3 TMEM127 CDKN2B SDHB IGFBP7 IDH1 BRAF PRCC BCR LGALS3BP ZNF215 ARC VIP VIM C3 GAL
NSF CDKN1C TFF1 LGALS3 SDHAF2 CD68 CD28 OAT CD163 BRCA2 CD14 RHO CSK PTEN C1QTNF9B APOB KL FRY SHBG BDNF KY PNMT CD34 CAD IL10
GHRH NTS TYR RETN NF1 KIT TF ADM UNG POMC CXCL9 TNF PARP1 MAL EPO VHL MIP PTGS2 CA1 RBP4 CCR2 MKI67 GRP OCLN MARCO
ANGPTL4 CEACAM5 CAST NLRP3 WNT5A KIF1B AIRE THADA ANG MALL HAMP MEN1 BORA CD99 BCL2 MYC COIL TOR2A FH S100B PARP2 CASP3 SDHA ICAM1 AMBP
STAT4 POLE MAK MARS1 IGF1R C1QTNF3 ASL CIC RELA LIF STH ECD SERPINE1 CSDE1 CD38
